Kinase: AXL (AXL receptor tyrosine kinase)
Species: Homo sapiens
Database: PTMsigDB
Category: kinase substrate sites curated by PhosphoSitePlus

Substrates and sites (13):
- ELMO1 (engulfment and cell motility 1): Y724; Y720
- YES1 (YES proto-oncogene 1, Src family tyrosine kinase): Y426
- STAT5A (signal transducer and activator of transcription 5A): Y694
- ELMO2 (engulfment and cell motility 2): Y713
- LYN (LYN proto-oncogene, Src family tyrosine kinase): Y397
- STAT3 (signal transducer and activator of transcription 3): Y705
- MLKL (mixed lineage kinase domain like pseudokinase): Y376
- SRC (SRC proto-oncogene, non-receptor tyrosine kinase): Y419
- FYN (FYN proto-oncogene, Src family tyrosine kinase): Y420
- LCK (LCK proto-oncogene, Src family tyrosine kinase): Y394
- HCK (HCK proto-oncogene, Src family tyrosine kinase): Y411
- AKT1 (AKT serine/threonine kinase 1): S473; T308
- STAT5B (signal transducer and activator of transcription 5B): Y699
